Gene set: hindbrain neural keel
Species: Danio rerio
Database: FishEnrichr library Phenotype GeneRIF Predicted zscore
Set type: genes predicted for the term from their co-expression with genes already linked to it

Genes (102):
ajuba, akt2, alcamb, arxa, boc, cdh2, cdkn1ca, cdon, cdx4, cemip2, cers2b, cldn5a, col18a1a, col4a5, col4a6, cxcl12b, cyp26c1, cyp2aa9, dag1, dbx1b, dla, dld, dlx3b, e2f7, efnb2b,
epha4a, ephb4a, ephb4b, ewsr1a, fbn3, fezf2, fgf3, fgfr1a, fgfr2, foxc1a, fras1, frem1b, frem3, fzd2, fzd7a, gatm, gbx2, gli1, gli2a, gli2b, gpc4, greb1, her12, her2, her8a,
hmcn2, hoxb1a, hoxd4a, igf2bp1, isl2a, jam3b, lama1, lamb1a, lfng, mdka, meis1b, meis3, meox1, myf5, myh10, neurog1, nkx2.7, nkx6-2, nog1, notch3, nr2e1, nr2f1a, nrarpa, olig4, paics,
pcdh18b, pitx3, plod1a, pou3f2b, ptch2, qkia, rax, sec31a, serpinh1b, shhb, six3b, smarca4a, smo, sox5, sox9a, sp9, sulf1, tfap2a, vangl2, wls, wnt3a, wnt5b, yap1, ybx1, zbtb16a,
zeb1b, znf503
